Organism: Homo sapiens
Source: DSigDB
Evidence: kinase inhibitor profiling, MRC panel

Targets (6):
- MINK1 (misshapen like kinase 1): 6.0% of control activity at 10.00uM
- FLT1 (fms related receptor tyrosine kinase 1): 10.0% of control activity at 10.00uM
- MAP3K11 (mitogen-activated protein kinase kinase kinase 11): 1.0% of control activity at 10.00uM
- NEK6 (NIMA related kinase 6): 10.0% of control activity at 10.00uM
- CAMK1 (calcium/calmodulin dependent protein kinase I): 12.0% of control activity at 10.00uM
- MAP3K9 (mitogen-activated protein kinase kinase kinase 9): 13.0% of control activity at 10.00uM

Compound: Chelerythrine Chloride
